EPHB6 (EPH receptor B6)
Homo sapiens, KEA3, HIPPIE library

Content: binding partners from HIPPIE

Interacting proteins (23):
- ABL1 (ABL proto-oncogene 1, non-receptor tyrosine kinase)
- AFDN (afadin, adherens junction formation factor)
- BCL6 (BCL6 transcription repressor)
- CBL (Cbl proto-oncogene)
- CRK (CRK proto-oncogene, adaptor protein)
- CRKL (CRK like proto-oncogene, adaptor protein)
- DUSP18 (dual specificity phosphatase 18)
- DUSP19 (dual specificity phosphatase 19)
- EFNB2 (ephrin B2)
- EPHB1 (EPH receptor B1)
- EPHB4 (EPH receptor B4)
- GRB2 (growth factor receptor bound protein 2)
- HDHD2 (haloacid dehalogenase like hydrolase domain containing 2)
- HSP90AA1 (heat shock protein 90 alpha family class A member 1)
- HSP90AB1 (heat shock protein 90 alpha family class B member 1)
- INCA1 (inhibitor of CDK, cyclin A1 interacting protein 1)
- NIF3L1 (NGG1 interacting factor 3 like 1)
- RASA1 (RAS p21 protein activator 1)
- REL (REL proto-oncogene, NF-kB subunit)
- SAT1 (spermidine/spermine N1-acetyltransferase 1)
- SMAD2 (SMAD family member 2)
- STYX (serine/threonine/tyrosine interacting protein)
- TCF4 (transcription factor 4)
